# Hydatidiform Mole, Invasive

Organism: Rattus norvegicus
Source: Rat Genome Database disease ontology annotations
Evidence codes: ISO sequence orthology

A uterine tumor derived from persistent gestational TROPHOBLASTS, most likely after a molar pregnancy (HYDATIDIFORM MOLE). Invasive hyadatiform mole develops in about 15% of patients after evacuation of a complete mole and less frequently after other types of gestation. It may perforate the MYOMETRIUM and erode uterine vessels causing hemorrhage.

Genes annotated directly (1):
- Msh2 (mutS homolog 2): ISO PMID:15338238

Identifier: DOID:9007998
Synonyms: Chorioadenoma; Chorioadenomas; Invasive Hydatidiform Moles; Invasive Mole; Invasive Moles
Parent terms: is a Hydatidiform Mole
